# ZNF229 (zinc finger protein 229)

Organism: Homo sapiens
Source: ChEA3 tissue library, fibroblast
Content: genes co-expressed with the factor in samples of this tissue

Co-expressed genes (300):
AC087499.9, OR2L9P, MCFD2, RP11-344N17.2, GOLGA8F, RP11-359P18.2, RP11-240E2.2, RP11-568G11.5, TM4SF19-DYNLT2B, JAK2, RP11-493G17.4, RLIM, ATP2B1, ZNF841, HMGN3P1, PLAC1, OR5BT1P, FBXO28, HMGB3P10, HECTD1, ASNSP4, RP5-849H19.2, SEC23A, APPBP2, YBX1P8,
ADAM9, SH3YL1, ZNF300, BACH1, CLTC, RP11-73B8.2, ACSL3, RP4-566D2.1, ZNF655, RPL17P3, MTND5P6, PLCG2, RP11-365F18.6, UBE2Q2P4Y, UBE2Q2P5Y, EEF1A1P41, RP11-136C24.1, UBE2V1P3, HEATR5B, KLHL11, UHMK1, GTF2A1, PPP1R2P10, SERINC1, CYCSP11,
OGFRL1, LLPHP1, ZNF736, SLFN11, PATE1, RP11-214J9.1, SOCS5, SMCHD1, PRKAR1A, HIPK3, FBXW11, SLC25A24, CERKL, SCAPER, IL6ST, ATP13A3, ZNF699, TBC1D12, STXBP5, RRN3, HSPE1P16, ATP9A, GFPT1, ATM, ARFGEF2,
TBK1, SEC24A, AKR1B1P6, HDLBP, PRKCE, TWF1, RP11-331N16.1, SLC36A1, BTBD1, MAPK9, FNTA, CEP164P1, SGPP1, ERLEC1P1, HMGN2P22, RNF11, CDC50A, SCRN1, UBR1, FOXN2, MIA3, AC079767.3, SEL1L, OSTF1P1, TBC1D3JP,
CRK, MFSD1, EPB41L5, PRKAA1, MTND4P21, ATP11B, RC3H2, FZD6, USP32, GPSM2, TRIO, ARHGEF12, RNF6, SPANXN1, SLC30A5, ZNF542P, PRDM4, AC018442.1, TM9SF3, PCDHGB1, KDELR2, TBC1D23, CAMK1G, RANBP2, AC007790.4,
ACAP2, ATP8B3, KCNH1, NOP56P3, HMG20A, LNPEP, PREPL, NRSN1, RP11-403N16.5, RP11-566K19.8, INSIG2, AC073410.1, SENP1, RP11-403D15.1, ACSL4, BIRC6, RP11-263K4.1, ZNF540, ASS1P12, BLTP3B, AC008850.3, SRP54, ITPRID2, NAB1, ACOX1,
TTC3, ZNF479, BMS1P21, AREL1, RP11-227D13.2, MYO1B, VOPP1, KRT8P46, RALGAPB, CTA-331F8.1, TXNP7, RPS24P12, HTR3C, TXNRD1, PCMTD1, MTCH1, VPS41, OSTCP8, BNIP3P30, TBCEL, RP1-168P16.3, COPB1, RASGRF2, AP000857.2, ITGB1,
RP11-290L7.3, LIFR, ATP8B1, COPA, ZNF780B, AC005480.1, IL12A, ASPH, POLR3DP1, CCSER2, SPIRE1, ZNF221, ANKIB1, GOLGA5, MON2, VN1R88P, CFAP100, WASHC4, TMED7, DST, NOP56P2, CEP120, SLC16A6, CHM, MTMR1,
YTHDF3, H2AC19, CTC-360J11.4, ZNF671, SECISBP2L, SERINC3, RP11-395M19.1, SNX13, RP11-649E7.8, MINPP1, ZHX1, P4HA3, DGKH, ZSCAN21, RP11-134E15.1, C1GALT1P2, SLC25A46, HERC1, LONRF2P1, ZFP30, COL5A2, ARMCX2, DNAJC5, EPX, SEPTIN2,
FAT1, AL109923.1, CAB39, ZNF558, BLTP1, FAM91A1, ZC3H12C, RNMT, ABCC4, PIK3CA, SLC39A6, TRAPPC10, NBR1, IARS1, WDR37, ZNF75D, RP11-109N23.6, LINC03124, MINDY3, NCKAP1, AC084219.2, ARHGAP12, FKTN, SMURF2, RP1-59B16.1,
PIEZO2, EPC2, EXOC8, TAS2R43, ZNF697, STX6, CFAP70, TRIP12, EFCAB9, ZFP28, AC068831.17, SARAF, AC002310.11, CTC-325H20.7, IMPACT, RPS4XP23, AFF4, ZNF354B, TSPAN3, SACS, ZNF849P, IFT80, RPN1, COA5, RHOT1P3,
TMEM248, AACSP1, MED13, SLC9A3P2, EIF2B5, PLLP, RP11-673D15.8, NECTIN3, ZNF451, RP11-630D6.1, FCRLA, DDX3X, DCBLD2, AASDHPPT, UBTFL3, CDC14B, UBC, RPL24P8, RP11-458I4.2, RASA1, ACCS, SLC23A2, NOA1, KLHL5, OFD1P4Y
